# adenosine metabolic process

Organism: Xenopus tropicalis
Source: Gene Ontology annotations
Aspect: biological process
Evidence codes: IBA biological aspect of ancestor

The chemical reactions and pathways involving adenosine, adenine riboside, a ribonucleoside found widely distributed in cells of every type as the free nucleoside and in combination in nucleic acids and various nucleoside coenzymes.

Genes annotated directly (1):
- nt5c1a (5'-nucleotidase, cytosolic IA): involved in, IBA

Further genes annotated to more specific terms (5):
adk, mapda, ada2, ada.2, ada

Identifier: GO:0046085
Synonyms: adenosine metabolism
Parent terms: is a purine ribonucleoside metabolic process
Child terms with annotated genes: adenosine catabolic process (4); adenosine biosynthetic process (1)
